exocrine pancreatic insufficiency
Homo sapiens, Alliance of Genome Resources disease annotations

A pancreas disease that is characterized by the inability of the exocrine pancreas to produce and secrete an adequate amount of digestive enzymes into the small intestine.

Identifier: DOID:13316
Synonyms: EPI; exocrine pancreatic insufficiencies; pancreatic insufficiencies; pancreatic insufficiency
Parent terms: is a pancreas disease
Child terms with annotated genes: Shwachman-Diamond syndrome (7); Johanson-Blizzard syndrome (1)
Evidence codes: IAGP association of genotype and phenotype; IEA electronic annotation; IGI genetic interaction

Associated genes (5):
- CFTR (CF transmembrane conductance regulator): implicated, IAGP PMID:9254853; IGI PMID:28756021; IGI PMID:29635781; 1 more
- SLC6A14 (solute carrier family 6 member 14): implicated, IGI PMID:28756021
- COX4I2 (cytochrome c oxidase subunit 4I2): implicated, IAGP PMID:19268275; IAGP
- SI (sucrase-isomaltase): marker via orthology, IEA based on Si (Rno)
- SLC9A3 (solute carrier family 9 member A3): implicated, IGI PMID:29635781

Further genes annotated to more specific terms (8):
UBR1, SBDS, RPL3, SRP54, EFL1, SERPINI2, EIF6, PES1
